# Signaling by SCF-KIT

Organism: Homo sapiens
Source: Harmonizome dataset Reactome Pathways 2014
Set type: pathway

Genes (144):
- IRS1 (insulin receptor substrate 1)
- TRAT1 (T cell receptor associated transmembrane adaptor 1)
- MAPKAP1 (MAPK associated protein 1)
- EGF (epidermal growth factor)
- FGFR2 (fibroblast growth factor receptor 2)
- FYN (FYN proto-oncogene, Src family tyrosine kinase)
- KL (klotho)
- AKT1 (AKT serine/threonine kinase 1)
- LCK (LCK proto-oncogene, Src family tyrosine kinase)
- FOXO1 (forkhead box O1)
- GRB10 (growth factor receptor bound protein 10)
- IL6 (interleukin 6)
- FGF6 (fibroblast growth factor 6)
- PTEN (phosphatase and tensin homolog)
- PTPN6 (protein tyrosine phosphatase non-receptor type 6)
- RPS6KB2 (ribosomal protein S6 kinase B2)
- CD28 (CD28 molecule)
- NRG4 (neuregulin 4)
- PTPRU (protein tyrosine phosphatase receptor type U)
- FGF9 (fibroblast growth factor 9)
- ERBB3 (erb-b2 receptor tyrosine kinase 3)
- PDGFRB (platelet derived growth factor receptor beta)
- FGF18 (fibroblast growth factor 18)
- MMP9 (matrix metallopeptidase 9)
- AKT2 (AKT serine/threonine kinase 2)
- PDGFA (platelet derived growth factor subunit A)
- HRAS (HRas proto-oncogene, GTPase)
- FES (FES proto-oncogene, tyrosine kinase)
- KITLG (KIT ligand)
- FGFR1 (fibroblast growth factor receptor 1)
- PTPN11 (protein tyrosine phosphatase non-receptor type 11)
- PHLPP1 (PH domain and leucine rich repeat protein phosphatase 1)
- SRC (SRC proto-oncogene, non-receptor tyrosine kinase)
- BAD (BCL2 associated agonist of cell death)
- MDM2 (MDM2 proto-oncogene)
- KIT (KIT proto-oncogene, receptor tyrosine kinase)
- NR4A1 (nuclear receptor subfamily 4 group A member 1)
- PRKCA (protein kinase C alpha)
- NRG2 (neuregulin 2)
- SOCS1 (suppressor of cytokine signaling 1)
- FGF7 (fibroblast growth factor 7)
- FGFR3 (fibroblast growth factor receptor 3)
- FGF20 (fibroblast growth factor 20)
- AKT3 (AKT serine/threonine kinase 3)
- JAK1 (Janus kinase 1)
- PIK3R1 (phosphoinositide-3-kinase regulatory subunit 1)
- PDGFRA (platelet derived growth factor receptor alpha)
- YES1 (YES proto-oncogene 1, Src family tyrosine kinase)
- CBL (Cbl proto-oncogene)
- PIK3CD (phosphatidylinositol-4,5-bisphosphate 3-kinase catalytic subunit delta)
- SH2B2 (SH2B adaptor protein 2)
- AGO2 (argonaute RISC catalytic component 2)
- PDPK1 (3-phosphoinositide dependent protein kinase 1)
- GRAP (GRB2 related adaptor protein)
- THEM4 (thioesterase superfamily member 4)
- TRIB3 (tribbles pseudokinase 3)
- FGF10 (fibroblast growth factor 10)
- TYK2 (tyrosine kinase 2)
- GAB1 (GRB2 associated binding protein 1)
- TSC2 (TSC complex subunit 2)
- TEC (tec protein tyrosine kinase)
- PHLPP2 (PH domain and leucine rich repeat protein phosphatase 2)
- NRAS (NRAS proto-oncogene, GTPase)
- YWHAB (tyrosine 3-monooxygenase/tryptophan 5-monooxygenase activation protein beta)
- PIK3R3 (phosphoinositide-3-kinase regulatory subunit 3)
- FOXO4 (forkhead box O4)
- STAT5A (signal transducer and activator of transcription 5A)
- GSK3A (glycogen synthase kinase 3 alpha)
- MIR26A2 (microRNA 26a-2)
- CREB1 (cAMP responsive element binding protein 1)
- MAPK1 (mitogen-activated protein kinase 1)
- PIK3CA (phosphatidylinositol-4,5-bisphosphate 3-kinase catalytic subunit alpha)
- PIK3CB (phosphatidylinositol-4,5-bisphosphate 3-kinase catalytic subunit beta)
- FGF5 (fibroblast growth factor 5)
- CDKN1B (cyclin dependent kinase inhibitor 1B)
- ERBB4 (erb-b2 receptor tyrosine kinase 4)
- IL6ST (interleukin 6 cytokine family signal transducer)
- STAT5B (signal transducer and activator of transcription 5B)
- RICTOR (RPTOR independent companion of MTOR complex 2)
- FGF1 (fibroblast growth factor 1)
- CASP9 (caspase 9)
- CD86 (CD86 molecule)
- MTOR (mechanistic target of rapamycin kinase)
- CMA1 (chymase 1)
- CDKN1A (cyclin dependent kinase inhibitor 1A)
- ERBB2 (erb-b2 receptor tyrosine kinase 2)
- STAT1 (signal transducer and activator of transcription 1)
- FGF2 (fibroblast growth factor 2)
- AKT1S1 (AKT1 substrate 1)
- SOCS6 (suppressor of cytokine signaling 6)
- EREG (epiregulin)
- GRB7 (growth factor receptor bound protein 7)
- CDK1 (cyclin dependent kinase 1)
- GRAP2 (GRB2 related adaptor protein 2)
- TNRC6A (trinucleotide repeat containing adaptor 6A)
- IRS2 (insulin receptor substrate 2)
- KRAS (KRas proto-oncogene, GTPase)
- KLB (klotho beta)
- EGFR (epidermal growth factor receptor)
- HBEGF (heparin binding EGF like growth factor)
- JAK2 (Janus kinase 2)
- MOV10 (Mov10 RNA helicase)
- RAF1 (Raf-1 proto-oncogene, serine/threonine kinase)
- FGF17 (fibroblast growth factor 17)
- FGF3 (fibroblast growth factor 3)
- TNRC6B (trinucleotide repeat containing adaptor 6B)
- NRG1 (neuregulin 1)
- GAB2 (GRB2 associated binding protein 2)
- FGF23 (fibroblast growth factor 23)
- TNRC6C (trinucleotide repeat containing adaptor 6C)
- NRG3 (neuregulin 3)
- RAC1 (Rac family small GTPase 1)
- AGO3 (argonaute RISC catalytic component 3)
- AGO1 (argonaute RISC component 1)
- FOXO3 (forkhead box O3)
- SH2B3 (SH2B adaptor protein 3)
- VAV1 (vav guanine nucleotide exchange factor 1)
- MIR26A1 (microRNA 26a-1)
- FGFR4 (fibroblast growth factor receptor 4)
- FGF4 (fibroblast growth factor 4)
- CD19 (CD19 molecule)
- STAT3 (signal transducer and activator of transcription 3)
- FGF16 (fibroblast growth factor 16)
- FGF22 (fibroblast growth factor 22)
- FGF19 (fibroblast growth factor 19)
- PIK3R2 (phosphoinositide-3-kinase regulatory subunit 2)
- GRB2 (growth factor receptor bound protein 2)
- SOS1 (SOS Ras/Rac guanine nucleotide exchange factor 1)
- MAP2K1 (mitogen-activated protein kinase kinase 1)
- CD80 (CD80 molecule)
- FRS2 (fibroblast growth factor receptor substrate 2)
- AGO4 (argonaute RISC component 4)
- MLST8 (MTOR associated protein MLST8)
- FER (FER tyrosine kinase)
- MAP2K2 (mitogen-activated protein kinase kinase 2)
- LYN (LYN proto-oncogene, Src family tyrosine kinase)
- IL6R (interleukin 6 receptor)
- MAPK3 (mitogen-activated protein kinase 3)
- CHEK1 (checkpoint kinase 1)
- BTC (betacellulin)
- GSK3B (glycogen synthase kinase 3 beta)
- FGF8 (fibroblast growth factor 8)
- PDGFB (platelet derived growth factor subunit B)
- CHUK (component of inhibitor of nuclear factor kappa B kinase complex)

Link: http://www.reactome.org/PathwayBrowser/#/R-HSA-1433557
